Organism: Rattus norvegicus
Source: miEAA, miRWalk Pathways mature

microRNAs (10):
rno-miR-320-3p, rno-miR-338-3p, rno-miR-29c-3p, rno-miR-293-5p, rno-miR-124-3p, rno-miR-328a-3p, rno-miR-21-5p, rno-miR-206-3p, rno-miR-29b-3p, rno-miR-1-3p

microRNA set: rno05410 Hypertrophic cardiomyopathy HCM
